Disease: Addison's disease
Species: Caenorhabditis elegans
Database: Alliance of Genome Resources disease annotations
Description: An adrenal cortical hypofunction that is characterized by insufficient steroid hormone production by the adrenal glands.
Identifier: DOID:13774
Synonyms: Addison disease; Addison disease, chronic adrenal insufficiency; Addisons disease; adrenal aplasia; adrenal hypoplasia; familial hypoadrenocorticism
Parent terms: is a adrenal cortical hypofunction; is a autoimmune disease; is a Adrenal Insufficiency
Evidence codes: IEA electronic annotation

Associated genes (2):
- gop-1 (Protein CLEC16A homolog): implicated via orthology, IEA based on CLEC16A (Hsa)
- ptpn-22 (Protein-tyrosine-phosphatase): implicated via orthology, IEA based on PTPN22 (Hsa)
